Pathway: Wnt production (WNT-PRO)
Species: Drosophila melanogaster
Database: FlyBase signaling pathways
Identifier: FBgg0000918
Parent terms: subgroup of Wnt-tcf signaling pathway (WNT-TCF)

Members (2):
- wls (wntless)
- por (porcupine)
